# anterior midgut development

Organism: Drosophila melanogaster
Source: Gene Ontology annotations
Aspect: biological process
Evidence codes: IMP mutant phenotype

The process whose specific outcome is the progression of the anterior midgut over time, from its formation to the mature structure.

Genes annotated directly (4):
- Mef2 (Myocyte enhancer factor 2): involved in, IMP PMID:16171793
- sisA (sisterless A): involved in, IMP PMID:10790394
- Ssk (Snakeskin): involved in, IMP PMID:22328496
- zip (zipper): involved in, IMP PMID:20553709

Identifier: GO:0007496
Parent terms: is a animal gross anatomical part developmental process; part of midgut development
